DG(22:5(4Z,7Z,10Z,13Z,16Z)/22:6(4Z,7Z,10Z,13Z,16Z,19Z)/0:0)
Homo sapiens, Harmonizome dataset HMDB Metabolites of Enzymes

Link: http://www.hmdb.ca/metabolites/HMDB07730
Set type: metabolite
Association: protein-metabolite associations by manual literature curation
Measurement: association by literature curation

Genes (120):
AGK, AKAP13, ARAF, ARHGAP29, ARHGAP45, ARHGEF2, ARHGEF28, AWAT1, AWAT2, BRAF, CDC42BPA, CDC42BPB, CDC42BPG, CDIPT, CDS1, CDS2, CEL, CHN1, CHN2, CHPT1, CIT, DAGLA, DAGLB, DEF8, DGAT1,
DGAT2, DGAT2L6, DGKA, DGKB, DGKD, DGKE, DGKG, DGKH, DGKI, DGKK, DGKQ, DGKZ, GAL3ST1, GMIP, KSR1, KSR2, LIPC, LIPE, LIPF, LIPG, LPL, MOGAT1, MOGAT2, MOGAT3, MYO9A,
MYO9B, PCYT1A, PDZD8, PGS1, PITPNM1, PLCB1, PLCB2, PLCB3, PLCB4, PLCD1, PLCD3, PLCD4, PLCE1, PLCG1, PLCG2, PLCH1, PLCH2, PLCZ1, PLEKHM1, PLEKHM1P1, PLEKHM3, PLPP1, PLPP2, PLPP3, PNLIP,
PNLIPRP1, PNLIPRP2, PNLIPRP3, PNPLA2, PNPLA3, PNPLA4, PRKCA, PRKCB, PRKCD, PRKCE, PRKCG, PRKCH, PRKCI, PRKCQ, PRKCZ, PRKD1, PRKD2, PRKD3, RACGAP1, RAF1, RAPGEF2, RASGRP1, RASGRP2, RASGRP3, RASGRP4,
RASSF1, RASSF5, ROCK1, ROCK2, SGMS1, SGMS2, SNTG1, STAC, STAC2, STAC3, TNS2, TRPC3, TRPC6, TRPC7, UNC13A, UNC13B, UNC13C, VAV1, VAV2, VAV3
